Organism: Mus musculus
Source: MSigDB 2026.2.Mm, Mammalian Phenotype Ontology

Members (55):
- Htt (huntingtin)
- Mvp (major vault protein)
- Epha4 (Eph receptor A4)
- Tenm2 (teneurin transmembrane protein 2)
- Zdhhc13 (zinc finger, DHHC domain containing 13)
- Agtr2 (angiotensin II receptor, type 2)
- Ctnnb1 (catenin beta 1)
- Hcar1 (hydrocarboxylic acid receptor 1)
- Disc1 (disrupted in schizophrenia 1)
- Grn (granulin)
- Mycbp2 (MYC binding protein 2, E3 ubiquitin protein ligase)
- Lrrc4b (leucine rich repeat containing 4B)
- Zic5 (zinc finger protein of the cerebellum 5)
- Hsd17b2 (hydroxysteroid (17-beta) dehydrogenase 2)
- Fkbp8 (FK506 binding protein 8)
- Trim67 (tripartite motif-containing 67)
- Cacng2 (calcium channel, voltage-dependent, gamma subunit 2)
- Agtpbp1 (ATP/GTP binding protein 1)
- Apaf1 (apoptotic peptidase activating factor 1)
- Atrn (attractin)
- Ap3b1 (adaptor-related protein complex 3, beta 1 subunit)
- Adcy1 (adenylate cyclase 1)
- B2m (beta-2 microglobulin)
- Zic3 (zinc finger protein of the cerebellum 3)
- Agtr1a (angiotensin II receptor, type 1a)
- Prnp (prion protein)
- Trappc9 (trafficking protein particle complex 9)
- Zfp423 (zinc finger protein 423)
- Pdzd8 (PDZ domain containing 8)
- Sod2 (superoxide dismutase 2, mitochondrial)
- Slc20a2 (solute carrier family 20, member 2)
- Ireb2 (iron responsive element binding protein 2)
- Chrnb2 (cholinergic receptor nicotinic beta 2 subunit)
- Dyrk1a (dual-specificity tyrosine phosphorylation regulated kinase 1a)
- Vac14 (Vac14 homolog (S. cerevisiae))
- Tal2 (T cell acute lymphocytic leukemia 2)
- Fezf2 (Fez family zinc finger 2)
- Foxg1 (forkhead box G1)
- Mapk8ip3 (mitogen-activated protein kinase 8 interacting protein 3)
- Arx (aristaless related homeobox)
- Ncor1 (nuclear receptor co-repressor 1)
- Cep55 (centrosomal protein 55)
- Slc38a8 (solute carrier family 38, member 8)
- Pax6 (paired box 6)
- Shank3 (SH3 and multiple ankyrin repeat domains 3)
- Svbp (small vasohibin binding protein)
- Cd247 (CD247 antigen)
- Cycs (cytochrome c, somatic)
- Ncoa6 (nuclear receptor coactivator 6)
- Arsg (arylsulfatase G)
- Neurog2 (neurogenin 2)
- Sox2 (SRY (sex determining region Y)-box 2)
- Gli3 (GLI-Kruppel family member GLI3)
- Mt3 (metallothionein 3)
- Cd40lg (CD40 ligand)

Gene set: MP_ABNORMAL_THALAMUS_MORPHOLOGY
any structural anomaly of the large ovoid mass of paired bodies containing mostly grey matter and forming part of the lateral wall of the third ventricle of the brain
Exact source: MP:0000832
